# Lymphocyte cells, Spleen

Organism: Homo sapiens
Source: singleCellBase
Tissue: Spleen

Markers, PMID 31892341 (4):
AREG IL7R KLRB1 TNFSF13B

Markers, PMID 32406872 (1):
IL7R

Subtypes: Innate lymphoid cells (ILCs)
Papers: scRNA-seq assessment of the Human lung, spleen, and esophagus tissue stability after cold preservation | Identification of pathogenic TRAIL-expressing innate immune cells during HIV-1 infection in Humanized Mouse by scRNA-Seq
